positive regulation of canonical NF-kappaB signal transduction
Canis lupus familiaris, Gene Ontology annotations

Any process that activates or increases the frequency, rate or extent of a canonical NF-kappaB signaling cascade.

Identifier: GO:0043123
Synonyms: activation of I-kappaB kinase/NF-kappaB cascade; positive regulation of I-kappaB kinase/NF-kappaB cascade; positive regulation of I-kappaB kinase/NF-kappaB signaling; up regulation of I-kappaB kinase/NF-kappaB cascade; up-regulation of I-kappaB kinase/NF-kappaB cascade; upregulation of I-kappaB kinase/NF-kappaB cascade
Parent terms: is a regulation of canonical NF-kappaB signal transduction; is a positive regulation of intracellular signal transduction
Regulates: positively regulates canonical NF-kappaB signal transduction
Aspect: biological process
Evidence codes: IBA biological aspect of ancestor; IEA electronic annotation; ISS sequence or structural similarity

Genes annotated directly (5):
- GAPDH (glyceraldehyde-3-phosphate dehydrogenase): involved in, ISS
- LTBR (lymphotoxin beta receptor): involved in, IEA; IBA
- LURAP1 (leucine rich adaptor protein 1): involved in, IEA; IBA
- RHOA (ras homolog family member A): involved in, ISS
- TIFA (TRAF interacting protein with forkhead associated domain): involved in, IEA; IBA

Genes annotated directly: involved in, IEA (82):
A0A8I3PCP5, AKAP13, ALPK1, ANKRD17, BCL10, BIRC2, CAMK2A, CASP10, CAV1, CCDC22, CCL19, CCL21, CD36, CFLAR, CUL1, DAB2IP, DDRGK1, DDX1, DDX21, DHX15, DHX36, EDAR, F2R, F2RL1, FADD,
HTR2B, HUWE1, IKBKE, IL1RAP, ILK, INAVA, INS, IRAK1BP1, JMJD8, LOC100686569, LOC119877539, LPAR1, LRRC19, LTF, LURAP1L, MAP3K13, MAP3K3, MAP3K7, MAVS, MTDH, MYD88, NEK6, NFAT5, NR2C2, NUP62,
PARP1, PBLD, PELI2, PINK1, PRKCB, PRKN, PYCARD, RBCK1, REL, RELA, RIPK1, RNF31, S100A12, SLCO3A1, TERF2IP, TGFB1, TIFAB, TIRAP, TLR2, TLR3, TLR4, TLR8, TLR9, TMEM101, TMEM9B,
TNFRSF11A, TNFRSF19, TRADD, TRAF5, TRIM25, TRIM32, UBE2V1

Genes annotated directly: involved in, IBA; IEA (31):
- TNIP2 (TNFAIP3 interacting protein 2)
- MALT1 (MALT1 paracaspase)
- TRIM22 (tripartite motif containing 22)
- TAB3 (TGF-beta activated kinase 1 (MAP3K7) binding protein 3)
- UNC5CL (unc-5 family C-terminal like)
- S100A3 (S100 calcium binding protein A3)
- EDA (ectodysplasin A)
- TICAM2 (toll like receptor adaptor molecule 2)
- IRAK1 (interleukin 1 receptor associated kinase 1)
- IKBKG (inhibitor of nuclear factor kappa B kinase regulatory subunit gamma)
- LTA (lymphotoxin alpha)
- TRIM38 (tripartite motif containing 38)
- FASLG (Fas ligand)
- CARD11 (caspase recruitment domain family member 11)
- TRIM62 (tripartite motif containing 62)
- CARD9 (caspase recruitment domain family member 9)
- ROR1 (receptor tyrosine kinase like orphan receptor 1)
- CHUK (component of inhibitor of nuclear factor kappa B kinase complex)
- TAB2 (TGF-beta activated kinase 1 (MAP3K7) binding protein 2)
- NOD2 (nucleotide binding oligomerization domain containing 2)
- NOD1 (nucleotide binding oligomerization domain containing 1)
- TRAF3IP2 (TRAF3 interacting protein 2)
- PIM2 (Pim-2 proto-oncogene, serine/threonine kinase)
- SHARPIN (SHANK associated RH domain interactor)
- IKBKB (inhibitor of nuclear factor kappa B kinase subunit beta)
- TRAF2 (TNF receptor associated factor 2)
- S100A13 (S100 calcium binding protein A13)
- S100A4 (S100 calcium binding protein A4)
- TNF (tumor necrosis factor)
- TICAM1 (TIR domain containing adaptor molecule 1)
- RIPK2 (receptor interacting serine/threonine kinase 2)

Genes annotated directly: involved in, IBA (6):
- CARD14 (caspase recruitment domain family member 14)
- CD40LG (CD40 ligand)
- IL1A (interleukin 1 alpha)
- IL1B (interleukin 1 beta)
- IRAK2 (interleukin 1 receptor associated kinase 2)
- TNFSF14 (TNF superfamily member 14)
